Organism: Homo sapiens
Source: miEAA, GO Annotations indirect mature

microRNAs (1):
hsa-miR-23b-5p

microRNA set: proline dehydrogenase activity (GO:0004657)
